Organism: Gallus gallus
Source: Gene Ontology annotations
Aspect: biological process
Evidence codes: IEA electronic annotation

Genes annotated directly (1):
- JAK2 (Janus kinase 2): involved in, IEA

GO term: positive regulation of growth hormone receptor signaling pathway
Any process that increases the rate, frequency or extent of the growth hormone receptor signaling pathway. The growth hormone receptor signaling pathway is the series of molecular signals generated as a consequence of growth hormone receptor binding to its physiological ligand.
Identifier: GO:0060399
Synonyms: positive regulation of growth hormone receptor signalling pathway
Parent terms: is a positive regulation of signal transduction; is a regulation of growth hormone receptor signaling pathway
Regulates: positively regulates growth hormone receptor signaling pathway
